Signature: Uterine_Schmalbach04_37genes
Species: Homo sapiens
Database: GeneSigDB
Description: Figure 3. Molecular profile for metastatic oral cavity/oropharynx squamous cell carcinoma (OC/OP SCC; tumors metastatic to cervical lymph nodes); Sixty-one probe sets representing 57 genes were differentially expressed by metastatic
nodal status Down-regulated in Met OC/OP SCC
Tissue: Uterine
Study organism: Human
Platform: affy_HG-U95Av2
Source paper: PMID 15023835, Figure3b1

Genes (33):
SNCG, FGFBP1, TOP3BP1, EGFL8, USP6NL, RHOD, TGM3, ATP10B, PDLIM5, SERPINB2, KLK13, CRABP2, IL1RN, LCN2, ABLIM1, SERPINB4, WASF1, SPRR2G, CSTA, ECM1, RLIG1, PPT2, MAL, ANXA9, CDS1,
PARD3, CRYM, ENDOU, HSPA4L, IGFBP6, RP11-69I8.2, PLA2G4A, EXPH5
